GO term: deoxyadenosine kinase activity
Species: Homo sapiens
Database: Gene Ontology annotations
Description: Catalysis of the reaction: 2'-deoxyadenosine + ATP = ADP + dAMP + 2 H+.
Identifier: GO:0004136
Parent terms: is a deoxynucleoside kinase activity
Aspect: molecular function
Evidence codes: EXP inferred from experiment; IBA biological aspect of ancestor; IDA direct assay; IEA electronic annotation

Genes annotated directly (4):
- ADK (adenosine kinase): enables, IEA
- DCK (deoxycytidine kinase): enables, EXP PMID:18377927; EXP PMID:19159229; EXP PMID:1996353; IDA PMID:34768989; 2 more
- DGUOK (deoxyguanosine kinase): enables, EXP PMID:17073823; EXP PMID:8692979; EXP PMID:8706825; IEA; 1 more
- TK2 (thymidine kinase 2): enables, IBA
